Curated Gene Ontology annotations of one organism
Evidence codes: ISS sequence or structural similarity

4 iron, 4 sulfur cluster binding (molecular function, GO:0051539)
- ftrB (Ferredoxin-thioredoxin reductase, catalytic chain): enables, ISS

5'-3' DNA helicase activity (molecular function, GO:0043139)
- dnaB (Probable replicative DNA helicase): enables, ISS

ATP hydrolysis activity (molecular function, GO:0016887)
- dnaB: enables, ISS

GTPase activity (molecular function, GO:0003924)
- tubA (Tubulin alpha chain, nucleomorph): enables, ISS

electron transfer activity (molecular function, GO:0009055)
- ftrB: enables, ISS

Organism: Guillardia theta
